# positive regulation of centriole replication

Organism: Rattus norvegicus
Source: Gene Ontology annotations
Aspect: biological process
Evidence codes: IEA electronic annotation; ISO sequence orthology; ISS sequence or structural similarity

Any process that activates or increases the frequency, rate or extent of centriole replication.

Genes annotated directly (5):
- Sass6 (SAS-6 centriolar assembly protein): involved in, ISO
- Plk4 (polo-like kinase 4): acts upstream of or within, ISO | involved in, ISS; ISO
- Nup62 (nucleoporin 62): involved in, ISO
- Cpap (centrosome assembly and centriole elongation protein): involved in, ISO
- Stil (STIL, centriolar assembly protein): involved in, IEA; ISO

Further genes annotated to more specific terms (6):
Ccdc15, Cep120, Cep295, Poc1b, Ppp1r35, Vps4b

Identifier: GO:0046601
Synonyms: up regulation of centriole replication; up-regulation of centriole replication; upregulation of centriole replication
Parent terms: is a regulation of centriole replication; is a positive regulation of cytoskeleton organization; is a positive regulation of cell cycle process; is a positive regulation of organelle assembly
Regulates: positively regulates centriole replication
Child terms with annotated genes: positive regulation of centriole elongation (7)
